# PELP1

Organism: Homo sapiens
Source: miEAA, NPInter precursor

microRNAs (3):
- hsa-mir-411
- hsa-mir-216b
- hsa-mir-206
